CFAP73 (Homo sapiens): relations recorded in curated interaction databases

CFAP73 interacts with NFKB1 (IntAct) [PMID 25609649].